Organism: Rattus norvegicus
Source: Gene Ontology annotations
Aspect: molecular function
Evidence codes: IBA biological aspect of ancestor; IEA electronic annotation; ISO sequence orthology

Genes annotated directly (4):
- Akap8 (A-kinase anchoring protein 8): enables, IEA; ISO
- Atpaf1 (ATP synthase mitochondrial F1 complex assembly factor 1): enables, IBA; ISO
- Telo2 (telomere maintenance 2): enables, IEA; ISO
- Tti1 (TELO2 interacting protein 1): enables, IEA; ISO

Further genes annotated to more specific terms (5):
Map4, Lima1, Map7d2, Map2, Mapt

GO term: protein-containing complex stabilizing activity
A molecular function that involves direct binding to one of the subunits of a protein-containing complex, thus preventing an interaction with a factor that would promote dissociation of the complex.
Identifier: GO:0140777
Parent terms: is a molecular_function
Child terms with annotated genes: microtubule stabilizing activity (5)
